# regulation of telomerase RNA localization to Cajal body

Organism: Homo sapiens
Source: Gene Ontology annotations
Aspect: biological process
Evidence codes: IMP mutant phenotype

Any process that modulates the frequency, rate or extent of telomerase RNA localization to Cajal body.

Genes annotated directly (4):
- DCP2 (decapping mRNA 2): involved in, IMP PMID:26950371
- EXOSC10 (exosome component 10): involved in, IMP PMID:26950371
- DKC1 (dyskerin pseudouridine synthase 1): involved in, IMP PMID:26950371
- PARN (poly(A)-specific ribonuclease): involved in, IMP PMID:26950371

Further genes annotated to more specific terms (8):
CCT2, CCT3, CCT4, CCT5, CCT6A, CCT7, CCT8, TCP1

Identifier: GO:1904872
Parent terms: is a regulation of localization
Regulates: regulates telomerase RNA localization to Cajal body
Child terms with annotated genes: positive regulation of telomerase RNA localization to Cajal body (9)
